Organism: Homo sapiens
Source: Harmonizome dataset DISEASES Text-mining Gene-Disease Association Evidence Scores
Set type: disease
Association: gene-disease associations from automated text-mining of biomedical literature
Measurement: association by text-mining

Genes (201):
UGT1A1, UGT1A6, UGT1A5, UGT1A4, UGT1A7, UGT1A10, UGT1A8, SLC35A2, UGT1A9, G6PD, UGT1A3, ABCC2, PKM, SLCO1B1, ALB, NT5C1A, B3GAT2, ALPG, ALPP, ALPL, ABCC4, GOT1, ABCC3, GOT2, UGGT1,
SLCO1B3, F2, NR1I3, GGT1, NT5C2, UGP2, ABO, ABCC1, UGT3A2, GLS2, GUSB, GGT2P, HMOX1, UGT2A1, PKLR, RHD, UGT2A3, UGT3A1, ABCB11, RHCE, HP, HPR, UGT2B7, UGT2B11, UGT2B10,
UGT2B15, ATP11C, MRPS7, UGT2B4, SHB, UGT2B28, F3, ADAMTS13, NR1I2, CD33, INS, CRP, CYP2B6, PPP1R17, AFP, SLC22A7, ABCC12, CD4, SLC25A13, SLCO1A2, ABCC11, ABCC6, DHX9, TAAR8, SRY,
UROS, TECR, IL2, CDAN1, VPS33B, RBM25, HSD3B7, PEX14, SORD, SLC10A1, FTH1, FTL, DECR1, ABCB4, ATP8B1, PLEKHN1, NT5C3A, RALA, ALAS1, UGT2B17, GSTA2, NUP153, HPX, GPX5, GSTA1,
GPX4, CP, NT5E, GPX1, BLVRA, GSTA3, TMBIM4, GSTA4, NBAS, HMOX2, PPIG, SLC35B4, LHFPL5, EPB42, GPI, POR, BAAT, SLC27A5, RDX, HBA2, TOP1, HBE1, TDO2, CYP2A6, CPOX,
ALDH4A1, GALT, TRIM37, OR5K1, TPX2, GRHL1, SEC23B, SERPINC1, PRAMEF10, CYP3A5, TNF, F7, LRSAM1, MSN, MGAM, HBA1, RER1, HFE, FECH, PMF1, HMBS, CYP1A2, SLC26A3, RELT, OPLAH,
DPYD, CAT, GET1, BORA, NOVA2, CDH3, OS9, BRD7, GSR, ABCB1, IDH3G, IL6, IDH3A, MVP, TYMP, AKR7A3, UGDH, CYP2C9, VWF, IL1B, ABCC5, ABCC8, SLCO1C1, SLCO4A1, ABCA4,
EZR, CFTR, FBLIM1, AGXT, CNR2, HJV, SPA17, BCKDHB, TFR2, NAT2, TPMT, ASGR2, AICDA, ASGR1, DPP4, ADH1A, SLC10A2, CYP2E1, GSTP1, NR1H4, ALPI, ATP7B, ABCG8, OTC, DLL1,
CYP1A1

Gene list: bilirubin metabolic disorder
An inherited metabolic disorder that involves elevated levels of bilirubin resulting from disruption of bilirubin metabolism. (Human Disease Ontology, DOID_2741)
